Organism: Drosophila melanogaster
Source: Alliance of Genome Resources disease annotations
Evidence codes: IEA electronic annotation

Associated genes (5):
- SdhCL (Succinate dehydrogenase, subunit C-like): implicated via orthology, IEA based on SDHC (Hsa)
- SdhB (Succinate dehydrogenase, subunit B (iron-sulfur)): implicated via orthology, IEA based on SDHB (Hsa)
- SdhBL (Succinate dehydrogenase, subunit B (iron-sulfur)-like): implicated via orthology, IEA based on SDHB (Hsa)
- SdhC (Succinate dehydrogenase, subunit C): implicated via orthology, IEA based on SDHC (Hsa)
- SdhD (Succinate dehydrogenase, subunit D): implicated via orthology, IEA based on SDHD (Hsa)

Disease: Carney-Stratakis syndrome
A syndrome that is characterized by the presence of multicentric paragangliomas and multifocal gastrointestinal stromal sarcoma tumors.
Identifier: DOID:0080533
Synonyms: Carney dyad; gist-paraganglioma dyad; paraganglioma and gastric stromal sarcoma; paraganglioma and gastric stromal sarcoma syndrome; paraganglioma and gastrointestinal stromal tumor
Parent terms: is a autosomal dominant disease; is a paraganglioma; is a syndrome; is a gastrointestinal stromal tumor
